Gene list: ivd
Species: Homo sapiens
Database: Harmonizome dataset GeneRIF Biological Term Annotations
Description: isovaleryl-CoA dehydrogenase. Isovaleryl-CoA dehydrogenase (IVD) is a mitochondrial matrix enzyme that catalyzes the third step in leucine catabolism. The genetic deficiency of IVD results in an accumulation of isovaleric acid, which is toxic to the central nervous system and leads to isovaleric acidemia. Alternatively spliced transcript variants encoding different isoforms have been found for this gene. [provided by RefSeq, Apr 2009] (NCBI Entrez Gene Database, 3712)
Set type: biological term
Association: gene-biological term associations from literature-supported statements describing functions of genes
Measurement: association by literature curation

Genes (16):
- ACADS (acyl-CoA dehydrogenase short chain)
- AKT1 (AKT serine/threonine kinase 1)
- BDNF (brain derived neurotrophic factor)
- CHAD (chondroadherin)
- HTRA1 (HtrA serine peptidase 1)
- ICAM1 (intercellular adhesion molecule 1)
- IFNG (interferon gamma)
- IL17A (interleukin 17A)
- IL1B (interleukin 1 beta)
- IVD (isovaleryl-CoA dehydrogenase)
- MAP3K3 (mitogen-activated protein kinase kinase kinase 3)
- MAPK1 (mitogen-activated protein kinase 1)
- NCAM1 (neural cell adhesion molecule 1)
- NGF (nerve growth factor)
- PIK3CA (phosphatidylinositol-4,5-bisphosphate 3-kinase catalytic subunit alpha)
- TNF (tumor necrosis factor)
